# double-strand break repair via alternative nonhomologous end joining

Organism: Caenorhabditis elegans
Source: Gene Ontology annotations
Aspect: biological process
Evidence codes: IBA biological aspect of ancestor; IDA direct assay

An instance of double-strand break repair via nonhomologous end joining that is independent of factors important for V(D)J recombination (as opposed to classical nonhomologous end joining). It often results in a deletion with microhomology (i.e. 5-25bp homology) at the repair junction. Among different subclasses of nonhomologous end joining (NHEJ), alternative NHEJ appears to play a significant role in the etiology of mutations that arise during cancer development and treatment.

Genes annotated directly (2):
- polq-1 (DNA polymerase theta): involved in, IBA
- helq-1 (Helicase POLQ-like): involved in, IDA PMID:34880204

Identifier: GO:0097681
Synonyms: double-strand break repair via microhomology-mediated end joining
Parent terms: is a double-strand break repair via nonhomologous end joining
